Organism: Homo sapiens
Source: DSigDB
Evidence: kinase inhibitor profiling, Roche panel

Targets (1):
- ROCK1 (Rho associated coiled-coil containing protein kinase 1): Ki 6.30957 nM

Compound: Kinome_1179
